# Distal sensory impairment of all modalities

Organism: Homo sapiens
Source: DisGeNET, all sources
Class: Finding

Score 0.1 to 0.3 (9):
HINT1 NAGA SPTLC2 MFN2 SPTLC1 CCT5 DHH ATL1 RNF170

UMLS: C1836527
